# MP_INCREASED_IRON_LEVEL

Organism: Mus musculus
Source: MSigDB 2026.2.Mm, Mammalian Phenotype Ontology

increase in the concentrations of the metallic element that normally occurs in the heme of hemoglobin, myoglobin, transferrin, ferritin, and iron-containing porphyrins and is an essential component of enzymes such as catalase, peroxidase, and various cytochromes

Members (130):
1600014C10Rik, 1700123O20Rik, Acsf3, Add2, Agl, Ank1, Ap2a2, Ap4m1, Apbb1ip, Apoo, Asxl1, B2m, Bach2, Bhlhe40, Bmp6, Btbd9, Cbs, Ccnd2, Cebpb, Cisd3, Clpp, Cmpk1, Cp, Ctsa, Cyb561,
Cyth4, Dip2a, Dpp9, Duoxa2, Epb41, Epb42, Epg5, Epo, Ergic2, Exoc3l2, Exoc6, F10, Faah, Faf1, Fbxl5, Fnip1, Fnip2, Foxp3, Ftl1, Fxn, Gfap, Gmds, Gprin1, Gria1, Grk6,
Gt(ROSA)26Sor, Hamp, Hamp2, Hbs1l, Hcfc2, Heph, Hexb, Hfe, Hjv, Hk1, Hp, Hpx, Hyal2, Idua, Ireb2, Itsn1, Kcnn4, Klf1, Krt9, Ldlr, Lepr, Lrp1b, Lrrk1, Ltf, Myl4,
Naaa, Ncf2, Nek9, Nmnat3, Nptn, Nr0b1, Odf1, Otp, Pcsk2, Pde10a, Picalm, Pklr, Pot1a, Prdx2, Prkab1, Prkag1, Prkcz, Prrg2, Ptprd, Ralgapa2, Rhag, Rhd, Rln3, Sema3f, Sgsm1,
Slc1a1, Slc30a10, Slc38a10, Slc38a2, Slc38a4, Slc40a1, Slc48a1, Slc7a2, Spic, Spta1, Sptb, Sst, Susd6, Tamm41, Tcirg1, Tet1, Tfr2, Tk1, Tm6sf2, Tmed3, Tppp, Trex1, Trf, Trim56, Tspan17,
Ttc7, Uros, Wdr27, Wdr45, Zfyve28

Exact source: MP:0014541
